# tivozanib

Organism: Homo sapiens
Source: DrugCentral

Targets (10):
- MET (MET proto-oncogene, receptor tyrosine kinase): inhibitor; pIC50 5.866; kinase
- PDGFRA (platelet derived growth factor receptor alpha): pIC50 8.65; kinase
- PDGFRB (platelet derived growth factor receptor beta): inhibitor; pIC50 8.764; kinase
- FLT4 (fms related receptor tyrosine kinase 4): inhibitor; mechanism of action; pIC50 9.62; kinase
- FLT1 (fms related receptor tyrosine kinase 1): inhibitor; mechanism of action; pIC50 9.678; kinase
- FGFR1 (fibroblast growth factor receptor 1): inhibitor; pIC50 6.524; kinase
- KIT (KIT proto-oncogene, receptor tyrosine kinase): inhibitor; pIC50 8.788; kinase
- KDR (kinase insert domain receptor): inhibitor; mechanism of action; pIC50 9.796; kinase
- FLT3 (fms related receptor tyrosine kinase 3): inhibitor; pIC50 6.375; kinase
- EPHB2 (EPH receptor B2): pIC50 7.76; kinase
